Cell type: Progenitor cell, Dorsal forebrain
Species: Mus musculus
Database: CellMarker 2.0
Cell Ontology: CL:0002627
Papers: Progenitor cell diversity in the developing mouse neocortex. Proceedings of the National Academy of Sciences of the United States of America 2021 (PMID 33649223)
Tissue: Dorsal forebrain
Condition: normal

Marker genes (1):
- Eomes (eomesodermin): experiment (PMID 33649223)
